# bleb assembly

Organism: Homo sapiens
Source: Harmonizome dataset GO Biological Process Annotations 2025
Set type: biological process
Association: gene-biological process associations from curated gene annotations
Measurement: association by literature curation

The assembly of a bleb, a cell extension characterized by rapid formation, rounded shape, and scarcity of organelles within the protrusions. (Gene Ontology, GO_0032060)

Genes (7):
- ANO6 (anoctamin 6)
- EMP1 (epithelial membrane protein 1)
- EMP2 (epithelial membrane protein 2)
- EMP3 (epithelial membrane protein 3 (MAM blood group))
- MYLK (myosin light chain kinase)
- P2RX7 (purinergic receptor P2X 7)
- PXMP2 (peroxisomal membrane protein 2)

Link: http://amigo.geneontology.org/amigo/term/GO:0032060
